Organism: Canis lupus familiaris
Source: Gene Ontology annotations
Aspect: biological process
Evidence codes: IEA electronic annotation

Genes annotated directly (1):
- CAT (catalase): involved in, IEA

GO term: cellular detoxification of hydrogen peroxide
Any process that reduces or removes the toxicity of hydrogen peroxide in a cell. These include transport of hydrogen peroxide away from sensitive areas and to compartments or complexes whose purpose is sequestration.
Identifier: GO:0061692
Parent terms: is a detoxification of hydrogen peroxide; is a cellular oxidant detoxification; part of cellular response to hydrogen peroxide
